NONMMUG003469
Mus musculus, miEAA, NPInter mature

microRNAs (3):
mmu-miR-210-3p mmu-miR-5129-3p mmu-miR-652-3p
